# Presubiculum, layer 3

Organism: Mus musculus
Source: Enrichr library Allen Brain Atlas
Set type: genes expressed above or below the brain average in a brain structure
Resource: http://www.brain-map.org/

Up-regulated or higher (301):
Grp, Abca8b, Dcc, Abhd14b, Actrt2, Adcy8, Agpat2, Alk, Alox15, Arhgap25, Arhgap26, Arhgap28, Arpp21, Asap1, Ash1l, Atp10b, Atp12a, Atp5mc1, Atp7a, Atp8b2, B3galt2, Banf2, Bcl11a, Bmp3, Bmp8a,
Bmper, Bpifa2, Brd9, C1ORF106, C8ORF46, Castor2, Ccdc117, Ccdc27, Ccdc86, Cckbr, Ccl4, Ccn1, Ccn2, Cd34, Cd44, Cdc25b, Cdc25c, Cdh11, Cdh20, Cdrt4, Cds1, Cercam, Chl1, Chmp2b, Chrd,
Chrna5, Cip2a, Clstn2, Cnot7, Cntn3, Cntnap4, Cobll1, Col19a1, Col23a1, Col5a1, Cox4i2, Cplx3, Cpt1c, Crhbp, Crx, Cryba1, Cxcr4, CYP2F1, Dbndd2, Ddit4l, Depdc1b, Dkk3, Dlg1, Dlgap1, Dlx3,
Dok5, Dppa2, Dsc3, Dsg2, Dtx1, E2f8, Efhd2, Entpd8, Hlf, Epha5, Epha6, Eps8l1, Esco2, Ets2, Etv5, Extl1, Fam110c, Fam13c, Fbln2, Fbxl16, Fezf2, Fgd5, Fn1, Fosl2, Gabra5,
Gata3, Gdf7, Glis3, Gmpr2, Gng12, Gosr1, Gpd2, Gpr161, Gpr82, Gps2, Gxylt2, Hdac5, Helb, Hic1, Hivep1, Hoxb8, Hs6st3, Hsd17b6, Htr1a, Ier5, Igfbp4, Igsf21, Igsf9b, Il1rapl2, Ipmk,
Irx6, Itgb7, Elk3, Kdm2a, Khdrbs2, Khdrbs3, KIAA1107, KIAA1217, KIAA1804, Kif23, Klf5, Lct, Lipm, Llph, LOC102723545, Loxl2, Lpcat3, Ltn1, Lyg1, Mdga2, Mdp1, Med12, Mfsd2b, Mical2, Mmp16,
Mphosph6, Mrpl11, Msr1, Msrb2, Mtpn, Myadm, Mybl1, Myh11, Myl2, Ncald, Ndst3, Net1, Neurod6, Nfix, Nkap, Nmd3, Noazfp, Npl, Nr3c1, Nr3c2, Nr4a1, Nr4a2, Nrp1, Nrxn1, Nsmce1,
Nts, Nudcd3, Nudt9, Nxph3, Opn1sw, OR11L1, Id3, Or5ar1, Or6a2, Os9, Osbpl10, Osbpl11, Pabpn1l, Pacs1, Parm1, Parp14, Parvg, Pcsk5, Pde1a, Pde4a, Pdlim1, Pgm2, Pik3r1, Pitx3, Pkhd1l1,
Pknox2, Pla2g3, Plch1, Plekhn1, Ccn3, Plxna2, Polr3c, Pop4, Prg2, Prkrip1, Prph, Prss12, Prss45, Cap1, Psd3, Ptpru, Pxdn, Pxmp2, Rai14, Rbl1, Rell1, Retreg3, Rgn, Rgs18, Rhbdd3,
Ripply2, Rnf43, Rph3al, Rras2, Rspo2, Rxfp1, Rxrg, Sall1, Samd7, Satb1, Satb2, Scai, Sdk2, Serpini1, Setd4, Sfrp5, Shisa5, Sinhcaf, Slamf1, Slc17a3, Slc1a2, Slc25a47, Slc35f1, Slc60a1, Slc8a1,
Snai1, Spatc1, Spib, St3gal1, Sulf2, Tbr1, Tceal9, Tcf4, Tekt5, Tent4a, Terf2, Thbs4, Thrb, Tle1, Tle3, Tle4, Tmeff1, Tmem100, Tmem200a, Tmem236, Tmem44, Tnfaip8l3, Tox, Trhde, Triap1,
Trib2, Trim59, Trmt9b, Trpc4, Trpc4ap, Tslp, Tut7, Twf2, Ube2i, Ubxn2b, Uncx, Vkorc1l1, Vopp1, Vps37b, Wfdc8, Wnt10a, Xkr7, Xrcc3, Ykt6, Zan, Zbtb16, Zbtb33, Zc3h14, Zfp593, Zmym6,
ZNF729

Down-regulated or lower (300):
Adgrf5, Snrnp48, Cep120, Ddx11, Atox1, C3ORF20, Zbtb25, Pik3r4, Pdcd2l, Plekhm3, Rrad, Entpd2, Rasip1, Art3, Tbx2, Cdv3, Hbp1, Ankfn1, Ccl11, Slc45a4, Ido1, Col6a6, Gch1, Ube2t, Crebzf,
Dydc2, Nme5, Fam170b, Dnmt3b, Amy2b, Ehd2, Klk6, Hexim2, Samd4, Lancl3, Jak3, Tnn, Dnlz, Cst8, Spag7, Klkb1, C16ORF52, Ctns, ZNF444, Zdhhc22, Timm23, Slc25a25, Bpifa1, Bpnt2, C19ORF57,
Arvcf, Gpr75, Tapbp, Rtn4ip1, Gfra3, Galm, Orai1, Derl3, Arhgef40, Cldn12, Ano10, Col9a2, C1ORF174, Cd53, Ppm1n, Zbtb8os, Chst7, Mcm9, Lmcd1, Dnajb4, Metrn, Nanos3, Zfand2a, Cpsf2, Tmem171,
Scn10a, Prkch, Nfatc1, Paqr5, Oc90, Fpgs, Mbip, Nodal, Ythdc1, Pym1, Vasp, Elof1, Mycbpap, Meox2, Ptbp2, Cdkl4, Ldlr, Abt1, C17ORF80, Zfp503, Tbc1d10c, Vars1, Sfrp2, Pcsk6, Dclre1b,
Pappa2, Peg10, Ube2o, Sgpp2, Adhfe1, C20ORF141, Ostc, Ppp4r1, Gpr107, Gja8, Rit1, Rab37, Efhc2, C9ORF85, Akr1b10, Adamts18, Fmnl3, Fig4, Zfp462, Srd5a3, Tnip3, Arhgap36, Spata20, Dtwd2, Ap1ar,
Mbd4, Zfp661, Zfhx3, Arl10, Chek2, Zmpste24, Acacb, Slc20a2, Mrpl19, Lrig1, Gpx2, Pigv, Gtpbp10, Bcl2, Idh2, Apeh, Hmgb4, Casp8, Cdr2, Dram2, Slc38a10, Rec8, Sox15, Dennd2c, TAS2R16,
Fggy, Sufu, Ube2v2, Gtf2ird1, Timcc, Ptk6, Iqcj, Zbtb7c, Itgax, Itpkb, Haus1, Fchsd1, Ncf4, Rgs6, Rlbp1, LOC101929469, Lmod2, Fhdc1, Dhrs13, Grid2ip, Thumpd2, Itgb4, Riok1, Spdya, Zfp618,
Actr5, Enpp4, Vav1, Tll2, Itgb1bp1, Top3a, Tyw3, Lrrc27, Lrrc8c, Cxcl3, Fam78b, Tpcn2, Mettl21a, Sigirr, Hacd1, Ttll9, Bbs5, Tgds, Tkt, Glra1, Lipt2, C16ORF54, Tead4, Sirt4, Cebpg,
Upk3b, Psmg2, C22ORF23, Tm9sf4, Batf, Veph1, Pak2, Golgb1, Ftmt, Isl1, C16ORF72, Gng7, Tmem212, Hacl1, C1ql4, Nfatc2, Hoxb6, Prpsap2, Ppp4c, Mesd, Abhd4, Insl5, Rag2, B4galnt2, Poldip3,
Hpcal1, Tmc4, Jkamp, Armcx6, Oasl2, Slc5a9, Tfpi, Mia2, Timp3, Nrip2, Trip11, Arrdc2, Mapkbp1, Dck, Ctnnal1, Ppih, Vsig8, Ppp1r3f, Tmco1, C11ORF53, Zfp521, Bmx, Cep164, Rassf6, Dnajc25,
NAT6, Lrch1, Gpr153, Scara5, Myh10, Rpp30, Itgam, Cyb5d1, Cdkl1, Pld5, Gkap1, P2ry14, Mmp7, Trim39, Grhl2, Spr, Plb1, Marchf8, Nsun4, Musk, Wdfy4, Cdc50b, C14ORF169, Pkn2, Ppy,
Agrn, Tstd2, Tfap2d, Tjp3, Zbtb7b, ZNF454, C15ORF26, Tmem67, Ufsp1, Creb3l1, Nap1l4, Bank1, H1f3, Mmp15, C20ORF196, Slc1a6, Plg, Cacng4, Olig3, Got1l1, Sh2b2, Tafa5, Qtgal, Upk1b, Lpcat1
